Compound: 1-(2-Pyridyl)piperazine
Species: Homo sapiens
Database: DSigDB
Evidence: Therapeutic Target Database

Inhibitor (5):
- ADRA1A (adrenoceptor alpha 1A)
- ADRA1D (adrenoceptor alpha 1D)
- ADRA2A (adrenoceptor alpha 2A)
- ADRA2B (adrenoceptor alpha 2B)
- PLD1 (phospholipase D1)
